microRNA set: Ephb2
Species: Mus musculus
Database: miEAA, miRTarBase mature

microRNAs (8):
mmu-miR-882, mmu-miR-204-5p, mmu-miR-3473a, mmu-miR-185-5p, mmu-miR-26a-5p, mmu-miR-1192, mmu-miR-3065-5p, mmu-miR-495-3p
